# regulation of receptor-mediated endocytosis

Organism: Macaca mulatta
Source: Gene Ontology annotations
Aspect: biological process
Evidence codes: IBA biological aspect of ancestor; IEA electronic annotation

Any process that modulates the frequency, rate or extent of receptor mediated endocytosis, the uptake of external materials by cells, utilizing receptors to ensure specificity of transport.

Genes annotated directly (6):
- PICALM (phosphatidylinositol binding clathrin assembly protein): involved in, IEA
- SNAP91 (synaptosome associated protein 91): involved in, IEA
- ANKRD13A (ankyrin repeat domain 13A): involved in, IBA
- LRPAP1 (LDL receptor related protein associated protein 1): involved in, IEA
- ANKRD13B (ankyrin repeat domain 13B): involved in, IBA
- ANKRD13D (ankyrin repeat domain 13D): involved in, IBA

Further genes annotated to more specific terms (73):
AAK1, ADIPOQ, AHI1, ANGPT1, ANXA2, APLNR, APOC1, ARAP1, ARRB1, ARRB2, ATAD1, B2M, BICD1, BMP2K, C3, CBL, CCDC32, CCR7, CD63, CLU, DAB2, DGKD, DKK1, DRD4, EGF,
FLOT1, FMR1, GREM1, GSG1L, HFE, HIP1, INSR, IQSEC1, IQSEC2, IQSEC3, ITGB3, LDLRAP1, MAGI2, NCDN, NECAB2, NEU3, NRG1, NTF3, NUMB, OPHN1, PCSK9, PICK1, PIP5K1C, PLCG2, PPP3R1,
PPT1, RAB21, RABEP1, RNF216, SDCBP, SELE, SERPINE1, SFRP4, SMAP1, SUSD4, SYK, SYT17, TAMALIN, TBC1D5, TF, UBQLN2, UNC119, USH1G, VAC14, VEGFA, VTN, WDR54, WNT3A

Identifier: GO:0048259
Synonyms: regulation of receptor mediated endocytosis
Parent terms: is a regulation of endocytosis; is a regulation of vesicle-mediated transport
Regulates: regulates receptor-mediated endocytosis
Child terms with annotated genes: regulation of receptor internalization (53); positive regulation of receptor-mediated endocytosis (39); negative regulation of receptor-mediated endocytosis (16); regulation of clathrin-dependent endocytosis (10)
